negative regulation of transforming growth factor beta3 production (GO:0032913)
Homo sapiens, miEAA, GO Annotations indirect mature

microRNAs (2):
hsa-miR-34a-5p, hsa-miR-373-3p
